Organism: Mus musculus
Source: Gene Ontology annotations
Aspect: cellular component
Evidence codes: ISO sequence orthology

Genes annotated directly (1):
- Myo5a (myosin VA): part of, ISO

GO term: actomyosin, myosin complex part
The myosin part of any complex of actin, myosin, and accessory proteins.
Identifier: GO:0042642
Parent terms: is a myosin complex; part of actomyosin
